Organism: Rattus norvegicus
Source: TISSUES (Jensen lab), experiments channel; confidence from 1 to 5 (part 2 of 2)
Aspect: BrendaTissueOBO

Genes annotated directly: confidence 1, Cardiac proteome, continued:
Nup160 Nup188 Nup205 Nup210 Nup214 Nup35 Nup37 Nup43 Nup50 Nup54 Nup58 Nup62 Nup85 Nup88 Nup93 Nup98 Nutf2 Nxf1 Nxn Oard1 Oas1a Oas1b Obsl1 Ociad1 Ociad2
Ocrl Odr4 Oga Ogdhl Ogfod2 Ogfod3 Ogfr Ogn-2 Ogt Ola1 Olfml1 Olfml3 Olr1 Oma1 Opcml Ophn1 Oplah Optn Or13p9 Or14j5 Or51ag1 Or52s1 Orai1 Orm1 Ormdl2
Os9 Osbp Osbp2 Osbpl11 Osbpl1a Osbpl2 Osbpl3 Osbpl5 Osbpl6 Osbpl7 Osbpl8 Osbpl9 Osgep Osgepl1 Ostf1 Otub1 Otub2 Otud4 Otud6b Otud7b Otulin Oxa1l Oxld1 Oxnad1 Oxr1
Oxsm Oxsr1 P2rx5 P3h1 P3h3 P4ha1 P4ha2 P4htm Pa2g4 Pabir1 Pabir2 Pabpc1 Pabpc2 Pabpc4 Pabpn1 Pacc1 Pacs1 Pacs2 Pacsin1 Pacsin2 Pacsin3 Paf1 Pafah1b1 Pafah1b2 Pafah1b3
Pafah2 Pag1 Pagr1 Pah Paics Paip1 Paip2 Pak2 Pak4 Pald1 Palm Palm2akap2 Palmd Pals1 Pals2 Pam16 Pank1 Pank2 Pank4 Papln Papola Papss1 Papss2 Paqr9 Pard3
Pard3b Parl Parm1 Parn Parp1 Parp10 Parp11 Parp12 Parp14 Parp3 Parp9 Pars2 Parva Parvb Patj Patl1 Pawr Paxbp1 Paxx Pbdc1 Pbrm1 Pbx1 Pbx2 Pcbd1 Pcbd2
Pcbp2 Pcbp3 Pcbp4 Pcdh1 Pcdh7 Pcdhgc3 Pcid2 Pcif1 Pck1 Pck2 Pcm1 Pcmtd1 Pcmtd2 Pcna Pcnp Pcnt Pcnx2 Pcolce Pcp4l1 Pcsk1n Pcsk6 Pctp Pcyox1 Pcyox1l Pcyt1a
Pcyt2 Pdap1 Pdcd10 Pdcd11 Pdcd1lg2 Pdcd2 Pdcd2l Pdcd4 Pdcd5-2 Pdcd6 Pdcd6ip Pdcl Pdcl3 Pde12 Pde1a Pde2a Pde3a Pde4a Pde4b Pde4d Pde4dip Pde5a Pde6d Pde7a Pde7b
Pdf Pdgfra Pdgfrb Pdha1 Pdhx Pdia4 Pdia5 Pdk1 Pdk3 Pdk4 Pdlim3 Pdlim4 Pdlim7 Pdp1 Pdp2 Pdpk1 Pdpr Pdrg1 Pds5a Pds5b Pdss2 Pdxdc1 Pdxk Pdxkl1 Pdxp
Pdzd11 Pdzd2 Pdzd7 Pdzd8 Pdzk1 Pea15 Peak1 Pecr Pef1 Pelo Pelp1 Penk Perm1 Pes1 Pet100 Pex1 Pex10 Pex11b Pex13 Pex14 Pex16 Pex19 Pex2 Pex26 Pex3
Pex39 Pex5 Pex5l Pex6 Pex7 Pf4 Pfas Pfdn1 Pfdn2 Pfdn4 Pfdn5 Pfdn6 Pfkfb2 Pfkl Pfkp Pgam5 Pgap1 Pgghg Pggt1b Pgls Pglyrp2 Pgm2 Pgm2l1 Pgm3 Pgp
Pgpep1 Pgrmc1 Pgrmc2 Pgs1 Phactr2 Phactr4 Phaf1 Phax Phc2 Phf11 Phf2 Phf24 Phf5a Phf6-2 Phgdh Phip Phka1 Phka2 Phkb Phkg1 Phldb1 Phldb2 Phospho1 Phospho2 Phpt1
Phyh Phyhd1 Phyhip Phykpl Pi16 Pi4k2a Pi4ka Pi4kb Pias2 Picalm Pick1 Piezo1 Pigk Pign Pigo Pigs Pigt Pigu Pigw Pigy Pih1d1 Pik3ap1 Pik3c2a Pik3c2b Pik3c3
Pik3ca Pik3cb Pik3ip1 Pik3r1 Pik3r4 Pikfyve Pin1 Pin4 Pip4k2a Pip4k2b Pip4k2c Pip4p1 Pip4p2 Pip5k1a Pip5k1b Pip5k1c Pir Pisd Pithd1 Pitpna Pitpnb Pitpnm1 Pitpnm2 Pitrm1 Pja2
Pkhd1l1 Pkia Pkig Pklr Pkml1 Pkn1 Pkn2 Pkn3 Pknox2 Pkp4 Pla1a Pla2g2a Pla2g4a Pla2g4b Pla2g6 Pla2g7 Plaa Plaat3 Plac8 Plac9 Plbd1 Plbd2 Plcb1 Plcb3 Plcb4
Plcd1 Plcd3 Plcg1 Plcg2 Plcl1 Plcl2 Plcxd3 Pld1 Pld3 Pld4 Plek Plekha1 Plekha2 Plekha5 Plekhb2 Plekhf1 Plekhf2 Plekhm2 Plekho2 Plgrkt Plin1 Plin2 Plin3 Plin5 Pln
Plod1 Plod2 Plod3 Plp1 Plp2 Plpbp Plpp3 Plpp6 Plpp7 Plrg1 Pls1 Pls3 Plscr1 Plscr3 Plscr4 Pltp Plvap Plxdc1 Plxdc2 Plxna1 Plxna4 Plxnb1 Plxnb2 Plxnd1 Pm20d1
Pm20d2 Pml Pmm1 Pmm2 Pmpca Pmpcb Pms1 Pnkd Pnkp Pnn Pnp Pnpla2 Pnpla4 Pnpla6 Pnpla7 Pnpla8 Pnpo Pnpt1 Podxl Pofut1 Pofut2 Pofut4 Poglut1 Poglut2 Poglut3
Pogz Pola1 Polb Pold1 Pold2 Poldip3 Pole3 Pole4 Polg Polg2 Poll Polr1b Polr1c Polr1f Polr2a Polr2b Polr2c Polr2d Polr2e Polr2g Polr2h Polr2i Polr2j Polr3a Polr3b
Polr3c Polr3d Polr3f Polrmt Pom121 Pomgnt2 Pomp Pon1 Pon2 Pon3 Pop1 Popdc2 Por Postn Pou2f1 Ppa1 Ppa2 Ppat Ppbp Ppcdc-2 Ppcs Ppdpf Ppfia1 Ppfibp1 Ppfibp2
Ppib Ppic Ppid Ppie Ppif Ppig Ppih Ppil1 Ppil2 Ppil3 Ppil4 Ppip5k2 Ppl Ppm1a Ppm1b Ppm1e Ppm1f Ppm1g Ppm1h Ppm1k Ppm1l Ppme1 Ppox Ppp1ca Ppp1cc
Ppp1r10 Ppp1r11 Ppp1r12a Ppp1r12b Ppp1r12c Ppp1r13b Ppp1r13l Ppp1r14a Ppp1r14b Ppp1r14c Ppp1r18 Ppp1r1a Ppp1r2 Ppp1r21 Ppp1r37 Ppp1r3a Ppp1r3d Ppp1r7 Ppp1r8 Ppp1r9b Ppp2ca Ppp2cb Ppp2r1b Ppp2r2a Ppp2r2d
Ppp2r3a Ppp2r5a Ppp2r5c Ppp2r5d Ppp2r5e Ppp3ca Ppp3cb Ppp3cc Ppp3r1 Ppp4c Ppp4r1 Ppp4r2 Ppp4r3a Ppp4r4 Ppp5c Ppp6c Ppp6r1 Ppp6r2 Ppp6r3 Ppt1 Ppt2 Pptc7 Ppwd1 Pqbp1 Praf2
Pramef8-ps2 Prcc Prcp Prdx4 Preb Prepl Prex1 Prickle1 Prkaa1 Prkaa2 Prkab1 Prkab2 Prkaca Prkacb Prkag2 Prkar2a Prkar2b Prkca Prkcd Prkce Prkch Prkci Prkcsh Prkd1 Prkdc
Prkn Prkra Prmt1 Prmt3 Prmt5 Prmt9 Prnp Prob1 Proc Procr Prodh1 Prom1 Prorp Prorsd1 Pros1 Proz Prpf18 Prpf19 Prpf3 Prpf31 Prpf38a Prpf38b Prpf39 Prpf4 Prpf40a
Prpf40b Prpf4b Prpf6 Prpf8 Prph Prps1 Prps1l3 Prps2 Prpsap1 Prpsap2 Prr12 Prrc1 Prrc2a Prrc2b Prrx1 Prss1 Prss3 Prtfdc1 Prune1 Prune2 Prxl2a Prxl2b Psat1 Psd3 Psen1
Psen2 Psip1 Psma1 Psma2 Psma3 Psma4 Psma5 Psma7 Psmb1 Psmb10 Psmb2 Psmb3 Psmb4 Psmb5 Psmb6 Psmb7 Psmb8 Psmb9 Psmc1 Psmc6 Psmd10 Psmd11 Psmd12 Psmd13 Psmd14
Psmd3 Psmd4 Psmd5 Psmd6 Psmd7 Psmd8 Psmd9 Psme2 Psme3 Psme3ip1 Psme4 Psmf1 Psmg1 Psmg2 Psmg3 Psmg4 Pspc1 Psph Pstpip1 Ptar1 Ptbp1 Ptbp2 Ptbp3 Ptcd2 Ptcd3
Ptdss1 Ptdss2 Pten Pter Ptges2 Ptges3 Ptgfr Ptgfrn Ptgis Ptgr2 Ptgr3 Ptgs1 Ptk2 Ptk2b Ptk7 Ptmal5 Ptms Ptn Ptp4a2 Ptpa Ptpmt1 Ptpn1 Ptpn11 Ptpn12 Ptpn2
Ptpn21 Ptpn23 Ptpn3 Ptpn6 Ptpn7 Ptpn9 Ptpra Ptprb Ptprc Ptprd Ptprg Ptprj Ptprk Ptprm Ptprs Ptrh2 Ptrhd1 Puf60 Pum1 Pum2 Pura Purb Purg Pus7 Pvr
Pwwp3b Pxdc1 Pxdn Pxk Pxmp2 Pxn Pxylp1 Pycard Pycr2 Pycr3 Pygl Pym1 Pyroxd1 Pyroxd2 Q6TXE7_RAT Q7TP34_RAT Q7TQ77_RAT Qars1 Qdpr Qng1 Qrfpr Qrich1 Qrsl1 Qsox1 Qtrt2
R3hcc1 R3hdm1 R3hdm2 Rab10 Rab11b Rab11fip1 Rab11fip2 Rab11fip5 Rab12 Rab13 Rab14 Rab18 Rab1a Rab21 Rab22a Rab23 Rab27a Rab27b Rab28 Rab29 Rab2a Rab2b Rab31 Rab32 Rab33b
Rab34 Rab35 Rab3a Rab3b Rab3c Rab3d Rab3gap1 Rab3gap2 Rab3il1 Rab3ip Rab43 Rab4a Rab4b Rab5b Rab5c Rab5if Rab6a Rab6b Rab7a Rab8a Rab8b Rab9a Rabac1 Rabep1 Rabep2
Rabgap1 Rabgap1l Rabgef1 Rabggta Rabggtb Rabif Rabl3 Rabl6 Rac1 Rac2 Rack1-2 Rad21 Rad23a Rad23b Rad50 Rad52 Rad54l2 Rae1 Raf1 Rai14 Rala Ralb Ralbp1 Ralgapa1 Ralgapa2
Ralgapb Ralgps2 Raly Ramac Ran Ranbp1 Ranbp10 Ranbp2 Ranbp3 Ranbp6 Ranbp9 Rangap1 Rangrf Rap1a Rap1b Rap1gap Rap1gap2 Rap1gds1 Rap2b Rap2c Rapgef1 Rapgef2 Raph1 Rarres2 Rars1
Rars2 Rasa1 Rasa3 Rasal2 Rasd1 Rasgrp2 Rasip1 Rassf3 Raver1 Rb1cc1 Rbbp4 Rbbp5 Rbbp6 Rbbp7 Rbbp9 Rbck1 Rbfa Rbfox2 Rbks Rbl2 Rbm10 Rbm12 Rbm14 Rbm15 Rbm17
Rbm20 Rbm22 Rbm25l1 Rbm26 Rbm27 Rbm3 Rbm33 Rbm38 Rbm39 Rbm4 Rbm42 Rbm45 Rbm5 Rbm6 Rbm8a Rbms1 Rbms2 Rbms3 Rbmx Rbmxl1 Rbp1 Rbp4 Rbp7 Rbpj Rbpms
Rbpms2 Rbsn Rbx1 Rcan1 Rcbtb2 Rcc1 Rcc1l Rcc2 rCG_21066 rCG_34378 rCG_42402 Rchy1 Rcn1 Rcn2 Rcn3 Rcor1 Rcsd1 Rdh10 Rdh11 Rdh13 Rdh14 Rdx Reck Recql Reep1
Reep3 Reep5 Reep6 Reg3g Rel Rela Relch Rell1 Rem1 Renbp Reps2 Rer1 Rere Retreg1 Retreg3 Retsat Rexo2 Rfc1 Rfc2 Rfc3 Rfc4 Rfesd Rfk Rftn1 Rftn2
Rfx1 Rgcc Rgl2 Rgma Rgn Rgp1 Rgs10 Rgs18 Rgs6 Rhag Rhbdd1 Rhbdf1 Rheb Rhoa Rhob Rhoc Rhod Rhog Rhoj Rhoq Rhot1 Rhot2 Ric1 Ric8a Rictor
Rida Rig1 Rilp Rilpl1 Rilpl2 Rimbp2 Rimoc1 Rin3 Ring1 Rint1 Riox2 Ripk1 Ripk2 Ripor1 Ripor2 Rit1 Rlig1 Rmc1 Rmdn1 Rmdn2 Rmdn3 Rmnd1 Rmnd5a Rnase4 Rnaseh2a
Rnasel Rnd3 Rnf113a1 Rnf114 Rnf123 Rnf126 Rnf14 Rnf170 Rnf181 Rnf2 Rnf20 Rnf207 Rnf213 Rnf214 Rnf25 Rnf31 Rnf40 Rnf7 Rnf8 Rnh1 Rnls Rnmt Rnpep Rnpepl1 Rnps1
Ro60 Rock1 Rock2 Rogdi Romo1 Ror1 Rp2 Rpa1 Rpa2 Rpa3 Rpap1 Rpap3 Rpe Rpia Rpl10 Rpl10a Rpl11 Rpl13 Rpl13a Rpl14 Rpl15 Rpl17-2 Rpl17-ps16 Rpl18a Rpl19
Rpl22 Rpl23 Rpl23a-ps20 Rpl24 Rpl26 Rpl27 Rpl27al3 Rpl28 Rpl3 Rpl30 Rpl34 Rpl35 Rpl36 Rpl36a Rpl37a-ps1 Rpl38-ps2 Rpl3l Rpl5 Rpl6 Rpl7l1 Rpl9-ps31 Rplp1 Rpn2 Rpp25l Rpp30
Rpp38 Rpp40 Rprd1a Rprd1b Rprd2 Rps10 Rps11 Rps12l1 Rps13 Rps14 Rps15 Rps15a Rps16 Rps17l3 Rps18l1 Rps20-ps11 Rps23 Rps24l7 Rps25 Rps27l Rps27l3 Rps28 Rps29-ps15 Rps3a Rps4x-2
Rps5 Rps6 Rps6ka1 Rps6ka3 Rps6ka4 Rps6ka5 Rps6kb1 Rps6kb2 Rps6kc1 Rptn Rptor Rpusd3 Rpusd4 Rrad Rraga Rragc Rragd Rras Rras2 Rrm1 Rrm2b Rrn3 Rsl1d1 Rsrc2 Rsu1
RT1-A2 RT1-Ba RT1-Bb RT1-CE10 RT1-CE16 RT1-Da Rtca Rtcb Rtf1 Rtf2 Rtn1 Rtn2 Rtn3 Rtn4 Rtn4ip1 Rtraf Rufy1 Rufy2 Rufy3 Rusf1 Ruvbl1 Ruvbl2 Rwdd1 Rwdd4 Rxfp1
Rxra Rxrb Rxrg Ryr1 Ryr3 S100a1 S100a10 S100a11 S100a13 S100a16 S100a4 S100a6 S100a8 S100a9 S100b S1pr1 S1pr2 Saal1 Sacm1l Sacs Sae1 Safb Samd12 Samd4a Samhd1
Samm50 Sap130 Sap18-ps1 Sap30bp Sar1b Saraf Sardh Sarm1 Sarnp Sars1 Sars2 Sart1 Sart3 Sash1 Sat2 Sbds Sbf1 Sbf2 Sbk2 Sbspon Scaf1 Scaf11 Scaf4 Scaf8 Scai
Scamp1 Scamp2 Scamp4 Scarb2 Scarf1 Sccpdh Scel Scfd1 Scfd2 Scgb1a1 Schip1 Scly Scn2a Scn4b Scn5a Scn7a Scn9a Sco1 Scoc Scp2 Scpep1 Scrib Scrn1 Scrn2 Scrn3
Scyl1 Scyl2 Scyl3 Sdc2 Sdc3 Sdcbp Sde2 Sdf2 Sdf2l1 Sdf4 Sdhaf2 Sdhaf3 Sdhaf4 Sdhc Sdhd Sdr39u1 Sec11a Sec11c Sec13 Sec14l2 Sec16a Sec22a Sec22b Sec23a Sec23b
Sec23ip Sec24a Sec24b Sec24c Sec24d Sec31b Sec61a1 Sec61a2 Sec61b Sec61g Sec62 Sec63 Sel1l Selenok Selenon Selenos Selenot Selenow-2 Selp Sema3c Sema3e Sema4b Sema4d Sema7a Senp3
Senp7 Senp8 Sephs1 Sepsecs Septin1 Septin10 Septin11 Septin2 Septin3 Septin4 Septin5 Septin6 Septin7 Septin8 Septin9 Serac1 Serbp1 Serf2 Sergef Serhl2 Serinc1 Serinc3 Serpina10 Serpina3a Serpina3m
Serpina4 Serpina6 Serpinb10 Serpinb1a Serpinb2 Serpinb6a Serpinb6b Serpinb8 Serpinb9 Serpind1 Serpine2 Serpinf1 Serpinf2 Serping1 Serpinh1 Sesn1 Sestd1 Setd3 Setd6 Setd7 Setdb1 Setx Sf1 Sf3a1 Sf3a2
Sf3a3 Sf3b1 Sf3b2 Sf3b3 Sf3b4 Sf3b5 Sf3b6 Sfnl1 Sfr1 Sfrp1 Sfswap Sfxn1 Sfxn3 Sfxn4 Sfxn5 Sgca Sgcb Sgcd Sgce Sgcg Sgf29 Sgpl1 Sgpp1 Sgsh Sgta
Sh2b1 Sh2d3c Sh3bgr Sh3bgrl Sh3bgrl3 Sh3bp1 Sh3bp4 Sh3bp5 Sh3d19 Sh3gl1 Sh3gl2 Sh3glb1 Sh3glb2 Sh3kbp1 Sh3pxd2a Sh3pxd2b Shank3 Sharpin Shb Shc1 She Shisa4 Shmt1 Shmt2 Shoc2
Shpk Shroom3 Shroom4 Shtn1 Siae Sidt2 Sik3 Sike1 Sil1 Sin3a Sipa1 Sipa1l2 Siral1 Sirpa Sirt1 Sirt2 Sirt3 Sirt5 Skap2 Skic2 Skic3 Skic8 Skp1 Slain2 Slc11a2
Slc12a1 Slc12a2 Slc12a4 Slc12a7 Slc15a2 Slc15a4 Slc16a1 Slc16a10 Slc18a2 Slc1a3 Slc1a4 Slc20a2 Slc22a18 Slc22a23 Slc22a3 Slc25a1 Slc25a10 Slc25a15 Slc25a19 Slc25a20 Slc25a21 Slc25a22 Slc25a23 Slc25a24 Slc25a25
Slc25a26 Slc25a27 Slc25a29 Slc25a30 Slc25a31 Slc25a32 Slc25a34 Slc25a35 Slc25a36 Slc25a40 Slc25a42 Slc25a45 Slc25a46 Slc25a51 Slc27a1 Slc27a4 Slc28a2 Slc29a1 Slc29a2-2 Slc2a1 Slc2a13 Slc2a3 Slc2a4 Slc2a8 Slc30a1
Slc30a5 Slc30a6 Slc30a9 Slc33a1 Slc35a1 Slc35a3 Slc35f5 Slc35f6 Slc37a1 Slc37a4 Slc38a1 Slc38a10 Slc38a2 Slc38a3 Slc39a10 Slc39a13 Slc39a14 Slc39a7 Slc3a1 Slc3a2 Slc41a3 Slc43a1 Slc43a3 Slc44a1 Slc44a2
Slc4a1ap Slc4a2 Slc4a3 Slc4a4 Slc4a7 Slc5a7 Slc6a17 Slc6a2 Slc6a4 Slc6a6 Slc7a14 Slc7a5 Slc8a1 Slc9a1 Slc9a6 Slc9a8 Slc9a9 Slco3a1 Slfn5 Slirp Slit3 Slk Sltm Smad1 Smad2
Smad3 Smad4 Smap1 Smap2 Smarca2 Smarca4 Smarca5 Smarcb1 Smarcc1 Smarcc2 Smarcd1 Smarcd2 Smarcd3 Smarce1 Smc1a Smc2 Smc3 Smc4 Smchd1 Smcr8 Smdt1 Smg5 Smg7 Smg8 Smim1
Smim12 Smim13 Smim26 Smim5 Smim8 Smndc1 Smoc1 Smok2a Smpd1 Smpd2 Smpd4 Smpdl3a Smpdl3b Sms Smtn Smtnl2 Smu1 Smug1 Smurf1 Smyd2 Smyd4 Smyd5 Snap23 Snap25 Snap29
Snap91 Snapin Snca Sncb Sncg Snf8 Snn Snrk Snrnp200 Snrnp40 Snrnp70 Snrpa Snrpa1 Snrpb2 Snrpc Snrpd1 Snrpd2 Snrpd3 Snrpe Snrpf Snrpgl1 Snrpn Snta1 Sntb1 Sntb2
Snu13-ps5 Snupn Snw1 Snx1 Snx12 Snx13 Snx15 Snx17 Snx18 Snx2 Snx21 Snx27 Snx30 Snx33 Snx4 Snx5 Snx6 Snx7 Snx8 Snx9 Socs2 Sod3 Son Sorbs2 Sorbs3
Sord Sort1 Sos1 Sox9 Sp1 Sp100 Sp110 Sp3 Sp9 Spacdr Spag17 Spag7 Spag9 Sparc Sparcl1 Spart Spast Spats2 Spats2l Spcs1 Spcs2 Spcs3 Specc1 Specc1l Speg
Spg21 Spg7 Sphk2 Sphkap Spin1 Spink8 Spn Spns1 Spock2 Spon1 Spp2 Spr Spry2 Spryd4 Spryd7 Sptbn2 Sptbn4 Sptlc1 Sptlc2 Sqor Sqstm1 Sra1 Src Srek1 Srf
Srgap2 Srgn Sri Srm Srms Srp14 Srp19 Srp54a Srp68 Srp72 Srp9 Srpk1 Srpk2 Srpk3 Srpra Srr Srrm1 Srrm2 Srrt Srsf1 Srsf10 Srsf11 Srsf2 Srsf3 Srsf4
Srsf5 Srsf6 Srsf7 Srsf9 Ss18 Ss18l1 Ssb Ssbp1 Ssbp2 Ssc5d Ssh1 Ssna1 Sspn Ssr1 Ssr3 Ssr4 Ssrp1 Ssu72 St13 St3gal1 St3gal5 St3gal6 St7 Stab1 Stag1
Stag2 Stam Stam2 Stambp Stambpl1 Stard10 Stard13 Stard3 Stard5 Stard7 Stard8 Stard9 Stat1 Stat2 Stat3 Stat5a Stat5b Stat6 Stau1 Stau2 Stbd1 Steap3 Steap4 Stim1 Stim2
Stk10 Stk11 Stk16 Stk24 Stk25 Stk26 Stk3 Stk38 Stk38l Stk39 Stk4 Stmn1 Stn1 Stom Stoml2 Ston1 Strada Strap Strbp Strip1 Strip2 Strn Strn3 Strn4 Sts
Stt3b Stub1 Stx12 Stx16 Stx17 Stx18 Stx1a Stx1b Stx2 Stx4 Stx5 Stx6 Stx7 Stx8 Stxbp1 Stxbp2 Stxbp3 Stxbp5 Stxbp6 Styxl2 Sub1 Sufu Sugp1 Sugp2 Sugt1
Sulf2 Sult1a1 Sult1c2 Sumf1 Sumf2 Sumo1 Sumo2 Sumo3 Sun1 Sun2 Suox Supt4h1 Supt5h Supt6h Supv3l1 Surf2 Surf4 Susd2 Sv2c Svil Svip Swap70 Swi5 Syap1 Sycp2
Syf2 Syk Sympk Syn1 Syn2 Sync Syncrip Syne3 Syngr1 Syngr2 Syngr3 Synj1 Synj2 Synj2bp Synm Synpo Synpo2 Synpo2l Synrg Syp Sypl1 Syt1 Sytl4 Syvn1 Szrd1
Tab1 Tab2 Tacc1 Tacc2 Taco1 Taf10 Taf15 Taf4 Taf6 Taf7 Taf9b Tafazzin Tagln Tagln3 Taldo1 Tamm41 Tanc1 Tanc2 Tango2 Taok1 Taok2 Taok3 Tap1 Tap2 Tapbp
Tapbpl Tapt1 Tarbp2 Tardbp Tars1 Tars2 Tars3 Tatdn1 Tatdn3 Tax1bp1 Tax1bp3 Tbc1d10b Tbc1d13 Tbc1d15 Tbc1d17 Tbc1d20 Tbc1d22a Tbc1d22b Tbc1d23 Tbc1d24 Tbc1d2b Tbc1d4 Tbc1d5 Tbc1d7 Tbc1d8
Tbc1d8b Tbc1d9b Tbca Tbcb Tbcc Tbcd Tbce Tbcel Tbck Tbk1 Tbl1x Tbl1xr1 Tbl2 Tbrg4 Tbx20 Tbx5 Tbxas1 Tcaim Tcea1 Tcea3 Tceal5 Tcerg1 Tcf25 Tcf4 Tcirg1
Tcn2 Tcof1 Tcp11l1 Tcp11l2 Tctn2 Tdp2 Tdrd3 Tdrd7 Tdrkh Tead1 Tecr Tecrl Tefm Tek Ten1 Tenm4 Tep1 Terf2 Terf2ip Tes Tesc Tex10 Tex2 Tex264 Tfam
Tfb1m Tfb2m Tfcp2 Tfeb Tfg Tfip11 Tfpi Tfrc Tgfb1 Tgfb1i1 Tgfb2 Tgfbi Tgfbr2 Tgfbr3 Tgfbrap1 Tgm1 Tgm2 Tgoln2 Th Tha1 Thada Thap4 Thbd Thbs1 Thbs3
Thbs4 Them4 Them6 Them7 Thg1l Thnsl1 Thnsl2 Thoc1 Thoc2 Thoc3 Thoc5 Thoc6 Thoc7 Thop1 Thrap3 Thtpa Thumpd1 Thumpd3 Thy1 Tia1 Tial1 Tigar Timcc Timm10 Timm10b
Timm13 Timm17a Timm17b Timm21 Timm22 Timm23 Timm29 Timm44 Timm50 Timm8a1 Timm8a2 Timm8b Timm9 Timmdc1 Timp2 Timp3 Tinagl1 Tiprl Tjap1 Tjp1 Tjp2 Tk2 Tkfc Tle3 Tle5
Tlk2 Tll1 Tlr3 Tm2d2 Tm9sf1 Tm9sf2 Tm9sf3 Tm9sf4 Tma7 Tmbim6 Tmcc1 Tmcc2 Tmcc3 Tmco1 Tmco4 Tmed1 Tmed10 Tmed2 Tmed3 Tmed4 Tmed5 Tmed7 Tmed8 Tmed9 Tmem100
Tmem106b Tmem109 Tmem11 Tmem115 Tmem119 Tmem120a Tmem126a Tmem126b Tmem131 Tmem134 Tmem139 Tmem141 Tmem143 Tmem14c Tmem160 Tmem161a Tmem161b Tmem163 Tmem168 Tmem175 Tmem177 Tmem181 Tmem182 Tmem186 Tmem192
Tmem201 Tmem205 Tmem214 Tmem222 Tmem223 Tmem234 Tmem242 Tmem245 Tmem256 Tmem258b Tmem259 Tmem263 Tmem33 Tmem38a Tmem38b Tmem41a Tmem41b Tmem42 Tmem43 Tmem47 Tmem50b Tmem59 Tmem63b Tmem65 Tmem70
Tmem87a Tmem87b Tmem88 Tmem9b Tmf1 Tmlhe Tmod1 Tmod2 Tmod3 Tmpo Tmsb10-ps6 Tmsb15b2 Tmsb4x Tmt1a Tmtc3 Tmub1 Tmx1 Tmx2 Tmx3 Tmx4 Tnfaip8 Tnfaip8l2 Tnik Tnip1 Tnni3k
Tnpo1 Tnpo2 Tnpo3 Tnrc6b Tnrc6c Tns2 Tns3 Toe1 Tollip Tom1 Tom1l1 Tom1l2 Tomm20 Tomm22 Tomm34 Tomm40 Tomm40l Tomm5 Tomm6 Tomm7 Tomm70 Top1mt Top2a Top3a Top3b
Tor1a Tor1aip1 Tor1aip2 Tor1b Tor3a Tox4 Tp53bp1 Tp53i11 Tp53i3 Tp53rkb Tpbg Tpcn1 Tpd52 Tpd52l1 Tpd52l2 Tpk1 Tpm2 Tpm3 Tpm4 Tpmt Tpp1 Tppp Tpr Tprg1l Tprkb-2
Tpsab1 Tra2a Tra2b Trabd Tradd Traf2 Traf5 Traf6 Traf7 Trafd1 Trak1 Trak2 Trap1 Trappc1 Trappc10 Trappc11 Trappc12 Trappc13 Trappc2 Trappc2b Trappc2l Trappc3 Trappc4 Trappc5 Trappc6a
Trappc6b Trappc8 Trappc9 Trdn Trem3 Treml1 Trex1 Triap1 Trim16 Trim21 Trim23 Trim25 Trim28 Trim3 Trim32 Trim33 Trim35 Trim47 Trim5 Trim54 Trim55 Trim63 Trim65 Trim7 Trim72
Trio Triobp Trip10 Trip11 Trip12 Trip4 Trip6 Trit1 Trmt1 Trmt10c Trmt11 Trmt112 Trmt1l Trmt2a Trmt61a Trmu Trnau1ap Trnt1 Trpc4ap Trub2 Tsc1 Tsc2 Tsc22d1 Tsc22d2 Tsc22d3
Tsen15 Tsen34 Tsfm Tsg101 Tslig2 Tsn Tsnax Tspan13 Tspan14 Tspan18 Tspan2 Tspan31 Tspan6 Tspan8 Tspan9 Tsr2 Tssc4 Tstd3 Ttc1 Ttc17 Ttc19 Ttc27 Ttc33 Ttc36 Ttc38
Ttc39b Ttc39c Ttc4 Ttc5 Ttc7b Ttc9 Tti2 Ttl Ttll12 Ttr Tuba1c Tuba8 Tubal3 Tubb1 Tubb2a Tubb2b Tubb3 Tubb4a Tubb5 Tubb6 Tubg1 Tubgcp2 Tubgcp3 Tubgcp4 Tubgcp5
Tubgcp6 Tulp3 Tusc3 Tut1 Tut4 Tut7 Tvp23b Twf1 Twf2 Twnk Twsg1 Txlna Txlnb Txlng Txn2 Txndc12 Txndc15 Txndc17 Txndc5 Txndc9 Txnip Txnl1 Txnl4a Txnrd1 Txnrd2
Tyk2 Tyw1 Tyw3 Tyw5 U2af1 U2af2 U2surp Uaca Uap1 Uap1l1 Uba2 Uba3 Uba5 Uba52 Uba6 Uba7 Ubac1 Ubac2 Ubap1 Ubap2 Ubap2l Ubash3b Ube2a Ube2b Ube2d1
Ube2d3 Ube2e3 Ube2f Ube2g1 Ube2g2 Ube2h Ube2i Ube2j1 Ube2j2 Ube2k Ube2l3 Ube2m Ube2n Ube2o Ube2q1 Ube2r2 Ube2v1 Ube2v2 Ube2z Ube3a Ube3b Ube3c Ube4a Ube4b Ubfd1
Ubl3 Ubl4a Ubl5 Ubl7 Ublcp1 Ubp1 Ubqln1 Ubqln2 Ubqln4 Ubr1 Ubr2 Ubr3 Ubr4 Ubr5 Ubr7 Ubtf Ubxn1 Ubxn2a Ubxn4 Ubxn6 Ubxn7 Uchl1 Uchl3-ps1 Uchl5 Uck1
Uck2 Uckl1 Ucp3 Uevld Ufc1 Ufd1 Ufl1 Ufm1 Ufsp1 Ufsp2 Ugdh Uggt1 Ugt1a1 Uhrf1 Uimc1 Ulk1 Ulk3 Umps Unc119 Unc13d Unc45a Unk Upf1 Upf2 Upf3b
Upk1b Upk3b Upp1 Uprt Uqcc1 Uqcc2 Uqcc3 Uqcc4 Uqcc6 Uqcr11 Urah Urgcp Urm1 Urod Uros Use1 Usf2 Ushbp1 Uso1 Usp10 Usp11 Usp13 Usp14 Usp15 Usp16
Usp19 Usp2 Usp24 Usp25 Usp28 Usp37 Usp38 Usp39 Usp4 Usp40 Usp46 Usp47 Usp48 Usp5 Usp7 Usp8 Usp9x Utp4 Utrn Uvrag Uxs1 Vac14 Vamp1 Vamp2 Vamp3
Vamp4 Vamp5 Vamp7 Vamp8 Vapa Vapb Vars1 Vars2 Vasn Vasp Vat1 Vat1l Vav2 Vbp1 Vcam1 Vcan Vcpip1 Vezt Vhl Vil1 Vipas39 Virma Vkorc1 Vkorc1l1 Vldlr
Vma22 Vmp1 Vnn1 Vnn3 Vom1r38 Vps11 Vps13a Vps13c Vps13d Vps16 Vps18 Vps25 Vps26a Vps26b Vps26c Vps28 Vps29 Vps33a Vps33b Vps35l Vps36 Vps37a Vps37b Vps37c Vps39
Vps41 Vps45 Vps4a Vps4b Vps50 Vps51 Vps52 Vps53 Vps54 Vps8 Vrk1 Vsig10 Vsig4 Vsnl1 Vta1 Vti1a Vti1b Vtn Vwa1 Vwa5a-2 Vwa5al1 Vwf Wac Wapl Wars1
Wars2 Was Wasf2 Washc1 Washc2c Washc3 Washc4 Washc5 Wasl Wbp1 Wbp11-2 Wbp2 Wbp4 Wdfy1 Wdfy2 Wdfy3 Wdr11 Wdr12 Wdr13 Wdr18 Wdr20 Wdr24 Wdr26 Wdr3 Wdr33
Wdr37 Wdr41 Wdr43 Wdr44 Wdr45 Wdr45b Wdr47 Wdr48 Wdr5 Wdr59 Wdr6 Wdr7 Wdr77 Wdr81 Wdr82 Wdr91 Wdsub1 Wdtc1 Wfdc1 Wfs1 Wipf1 Wipf3 Wipi1 Wipi2 Wiz
Wls Wnk1 Wnk2 Wrnip1 Wtap Wwc3 Wwox Wwtr1 Xab2 Xdh Xiap Xirp1 Xirp2 Xpnpep1 Xpnpep2 Xpnpep3 Xpo1 Xpo4 Xpo5 Xpo7 Xpot Xpr1 Xrcc1 Xrcc4 Xrcc5
Xrcc6 Xrn1 Xrn2 Xxylt1 Xylb Yaf2 Yap1 Yars1 Yars2 Ybey Ybx2 Ybx3 Yeats4 Yes1 Yif1a Yif1b Yipf2 Yipf3 Yipf4 Yipf5 Yipf6 Ykt6 Ylpm1 Yme1l1 Yod1
Ypel5 Yrdc Ythdc1 Ythdc2 Ythdf1 Ythdf2 Ythdf3 Ywhab Yy1 Zbtb1 Zbtb20 Zbtb45 Zbtb7a Zc2hc1a Zc3h11a Zc3h13 Zc3h14 Zc3h15 Zc3h18 Zc3h4 Zc3h7a Zc3h7b Zc3hav1 Zc3hc1 Zcchc8
Zdhhc13 Zdhhc3 Zdhhc5 Zeb1 Zeb2 Zer1 Zfand1 Zfand2b Zfand5 Zfand6 Zfp143 Zfp148 Zfp207 Zfp24 Zfp292 Zfp330 Zfp37-ps1 Zfp384 Zfp39 Zfp422 Zfp428 Zfp511 Zfp512 Zfp598 Zfp629
Zfp638 Zfp787 Zfp830 Zfp91 Zfpl1 Zfr Zftraf1 Zfx Zfyve1 Zfyve16 Zfyve19 Zfyve21 Zfyve9 Zhx2 Zhx3 Zmat2 Zmiz1 Zmpste24 Zmym2 Zmym3 Zmynd8 Znf354b Znf768 Znfx1 Zng1a
Znrd2 Znrf1 Znrf2 Zpr1 Zranb2 Zswim8 Zw10 Zwint Zyg11a Zyg11b Zyx Zzef1

Genes annotated directly: confidence 2, Cardiac proteome (337):
Acad9, Acadm, Acads, Aco1, Acot2, Acsf2, Acss1, Actb, Actn4, Adh4, Adss1, Afm, Agl, Ahcy, Aifm1, Ak1, Ak2, Ak3, Aldh1a1, Aldh2, Aldh7a1, Aldh9a1, Ank1, Anxa1, Anxa11,
Anxa3, Ap2b1, Apoa4, Apoe, Apoh, Arf1, Arhgap1, Arhgdia, Atic, Atp1a2, Atp1b1, Atp5f1d, Atp5f1e, Atp5me, Atp5mf, Atp5mg, Atp5pf, Bag3, Blvrb, Bmp10, C4b, Ca2, Calm1, Calr, Cand1,
Canx, Cap2, Cat, Cav1, Cavin2, Cbr1l2, Ccdc141, Cct2, Cct3, Cct4, Cct5, Cct6a, Cct7, Cct8, Cd36, Cdh13, Ces1c, Cfh, Cfl1, Cfl2, Cisd1, Clic4, Clu, Cmya5, Col14a1,
Col6a1, Copa, Coq8a, Coq9, Cox4i1, Cox5a, Cox5b, Cox6b1, Cox6c, Cox7a2, Coxfa4, Cp, Cpt1b, Cpt2, Crat, Crip2, Crp, Cse1l, Ctnna1, Ctsd, Dbi, Dbt, Dctn1, Dctn2, Ddt,
Decr1, Des, Dmd, Dnm1l, Dnm2, Dnpep, Dpysl3, Dsp, Dstn, Dysf, Ech1, Echs1, Eci1, Eci2, Eef1a1, Eef1d, Eef1g, Ehd1, Ehd2, Ehd4, Eif4a2, Eif5a, ENSRNOP00000048883, Epb41l2, Eprs1,
Esd, Etfdh, Fabp4, Fabp5, Fbn1, Fetub, Fga, Fgb, Fgg, Fhl1, Fkbp1a, Flna, Gatd3a, Gc, Gda, Gdi1, Gdi2, Glo1, Glud1, Gnai2, Gnb1, Gpx1, Gsn, Gstp1, H1f4,
H2ax, Hadh, Hba-a1, Hibadh, Hint1, Hk1, Hk2, Hnrnpa2b1, Hnrnpa3, Hnrnpk, Hnrnpu, Hp, Hprt1, Hrc, Hrg, Hsd17b10, Hsdl2, Hsp90aa1-ps17, Hsp90b1, Hspa4, Hspb1, Hspb2, Hspb6, Hspe1, Hspg2,
Idh3a, Idh3b, Idh3g, Iffo2, Itih3, Itih4, Ivd, Jup, Kgd4, Kif5b, Kpnb1, Lama2, Lamb1, Lamc1, Letm1, Lgals1, Lmnb1, LOC102555453, LOC103689947, LOC679739-2, LOC684762-5, Lonp1, Lrpprc, Lum, M0R8M9_RAT,
Maoa, Map4, Mccc1, Mccc2, Mif, Mmut, Mpst, Msn, mt-Co2, Mtch2, Mvp, Myl3, Mylk3, Naca, Ndrg2, Ndufa10, Ndufa13, Ndufa2, Ndufa5, Ndufa6, Ndufa8, Ndufa9, Ndufs2, Ndufs3, Ndufs4,
Ndufs5-ps2, Ndufs7, Ndufv1, Ndufv2, Nebl, Nid1, Nipsnap2, Nit2, Npepps, Oat, Obscn, Opa1, P4hb, Pbxip1, Pc, Pcca, Pccb, Pcmt1, Pdia6, Pdk2, Pdlim1, Pdlim5, Pebp1, Pfn1, Pgam2,
Pgm1, Pgm5, Phb1, Phb2, Plec, Plg, Plin4, Ppp1cb, Ppp2r1a, Prdx1, Prdx3, Prdx5, Prelp, Prkar1a, Psap, Psma6, Psmc2, Psmc3, Psmc4, Psmc5, Psmd1, Psmd2, Psme1, Ptgr1, Rab1b,
Rpl18, Rpl4, Rpl7, Rpl7a, Rplp0, Rplp2l2, Rpn1, Rps27a, Rps3, Rps8, Rpsa, Rrbp1, Sdhb, Sec31a, Serpinc1, Sfpq, Slc25a11, Slc25a12, Slc25a13, Slc25a5, Slc4a1, Slmap, Smpx, Smyd1, Snd1,
Sod2, Sorbs1, Spta1, Sptb, Stip1, Suclg1, Suclg2, Tagln2, Tcp1, Tkt, Tln2, Tnnc1, Tnni3, Tnnt2, Tns1, Tpm1, Tpp2, Tppp3, Tpt1, Tst, Tufm, Txn1, Uba1, Ugp2, Unc45b,
Uqcrfs1, Uqcrh, Uqcrq, Vdac2, Vdac3, Vps35, Wdr1, Ywhag, Ywhah, Ywhaq, Ywhaz, Zbtb8os

Genes annotated directly: confidence 5, Cardiac proteome (20):
Aco2 Actc1 Alb Aldoa Atp2a2 Atp5f1a Atp5f1b Ckm Gapdh Hba1 Hbbl1 Idh2 Ldhb Mb Mdh2 Mug1 Mybpc3 Myh6 Slc25a4 Tf

Genes annotated directly: confidence 3, Cardiac proteome (84):
- Acaa2 (acetyl-CoA acyltransferase 2)
- Acadvl (acyl-CoA dehydrogenase, very long chain)
- Acsl1 (acyl-CoA synthetase long-chain family member 1)
- Actn2 (actinin alpha 2)
- Ahsg (alpha-2-HS-glycoprotein)
- Akr1b1 (aldo-keto reductase family 1 member B1)
- Aldh6a1 (aldehyde dehydrogenase 6 family, member A1)
- Anxa2 (annexin A2)
- Anxa5 (annexin A5)
- Apoa1 (apolipoprotein A1)
- Atp1a1 (ATPase Na+/K+ transporting subunit alpha 1)
- Atp5pb (ATP synthase peripheral stalk-membrane subunit b)
- Atp5pd (ATP synthase peripheral stalk subunit d)
- Atp5po (ATP synthase peripheral stalk subunit OSCP)
- Casq2 (calsequestrin 2)
- Cavin1 (caveolae associated protein 1)
- Cltc (clathrin heavy chain)
- Cs (citrate synthase)
- Csrp3 (cysteine and glycine rich protein 3)
- D4A5L9_RAT
- Dlat (dihydrolipoamide S-acetyltransferase)
- Dld (dihydrolipoamide dehydrogenase)
- Dlst (dihydrolipoamide S-succinyltransferase)
- Dpysl2 (dihydropyrimidinase-like 2)
- Dync1h1 (dynein cytoplasmic 1 heavy chain 1)
- Eef1a2 (eukaryotic translation elongation factor 1 alpha 2)
- Eef2 (eukaryotic translation elongation factor 2)
- Etfa (electron transfer flavoprotein subunit alpha)
- Etfb (electron transfer flavoprotein subunit beta)
- Fabp3 (fatty acid binding protein 3)
- Fh (fumarate hydratase)
- Flnc (filamin C)
- Got1 (glutamic-oxaloacetic transaminase 1)
- Gpi (glucose-6-phosphate isomerase)
- Hadhb (hydroxyacyl-CoA dehydrogenase trifunctional multienzyme complex subunit beta)
- Hist2h4a-5
- Hpx (hemopexin)
- Hspa5 (heat shock protein family A (Hsp70) member 5)
- Hspa9 (heat shock protein family A (Hsp70) member 9)
- Immt (inner membrane mitochondrial protein)
- Ldb3 (LIM domain binding 3)
- Lmna (lamin A/C)
- M0R5J4_RAT
- Mybphl (myosin binding protein H-like)
- Myl4 (myosin, light chain 4)
- Myom1 (myomesin 1)
- Ndufs1 (NADH:ubiquinone oxidoreductase core subunit S1)
- Nme2 (NME/NM23 nucleoside diphosphate kinase 2)
- Nppa (natriuretic peptide A)
- Oxct1 (3-oxoacid CoA transferase 1)
- Pam (peptidylglycine alpha-amidating monooxygenase)
- Park7 (Parkinsonism associated deglycase)
- Pdha1l1 (pyruvate dehydrogenase (lipoamide) alpha 1-like 1)
- Pdhb (pyruvate dehydrogenase E1 subunit beta)
- Pdia3 (protein disulfide isomerase family A, member 3)
- Pfkm (phosphofructokinase, muscle)
- Pgam1 (phosphoglycerate mutase 1)
- Prdx2 (peroxiredoxin 2)
- Prdx6 (peroxiredoxin 6)
- Pygb (glycogen phosphorylase B)
- Ryr2 (ryanodine receptor 2)
- Sdha (succinate dehydrogenase complex flavoprotein subunit A)
- Serpina1 (serpin family A member 1)
- Serpina3c (serine (or cysteine) proteinase inhibitor, clade A, member 3C)
- Serpina3l (serine (or cysteine) peptidase inhibitor, clade A, member 3L)
- Slc25a3 (solute carrier family 25 member 3)
- Slc40a1 (solute carrier family 40 member 1)
- Sod1 (superoxide dismutase 1)
- Sptan1 (spectrin, alpha, non-erythrocytic 1)
- Sptbn1 (spectrin, beta, non-erythrocytic 1)
- Sucla2 (succinate-CoA ligase ADP-forming subunit beta)
- Taf3 (TATA-box binding protein associated factor 3)
- Tln1 (talin 1)
- Tpi1 (triosephosphate isomerase 1)
- Ttn (titin)
- Tuba1a (tubulin, alpha 1A)
- Tuba4a (tubulin, alpha 4A)
- Tubb4b (tubulin, beta 4B class IVb)
- Uqcrc1 (ubiquinol-cytochrome c reductase core protein 1)
- Uqcrc2 (ubiquinol cytochrome c reductase core protein 2)
- Vcp (valosin-containing protein)
- Vdac1 (voltage-dependent anion channel 1)
- Vim (vimentin)
- Ywhae (tyrosine 3-monooxygenase/tryptophan 5-monooxygenase activation protein, epsilon)

Genes annotated directly: confidence 4, Cardiac proteome (27):
- Acadl (acyl-CoA dehydrogenase, long chain)
- Acat1 (acetyl-CoA acetyltransferase 1)
- Ahnak (AHNAK nucleoprotein)
- Anxa6 (annexin A6)
- C3 (complement C3)
- Ckb (creatine kinase B)
- Cryab (crystallin, alpha B)
- Eno3 (enolase 3)
- Got2 (glutamic-oxaloacetic transaminase 2)
- Hadha (hydroxyacyl-CoA dehydrogenase trifunctional multienzyme complex subunit alpha)
- Hbb-b1 (hemoglobin, beta adult major chain)
- Hbb-bs (hemoglobin, beta adult s chain)
- Hsp90ab1 (heat shock protein 90 alpha family class B member 1)
- Hspd1 (heat shock protein family D (Hsp60) member 1)
- Ldha (lactate dehydrogenase A)
- M0RCB1_RAT
- Mdh1 (malate dehydrogenase 1)
- Myl7 (myosin light chain 7)
- Myom2 (myomesin 2)
- Nnt (nicotinamide nucleotide transhydrogenase)
- Ogdh (oxoglutarate dehydrogenase)
- Pgk1 (phosphoglycerate kinase 1)
- Pkm (pyruvate kinase M1/2)
- Pygm (glycogen phosphorylase, muscle associated)
- Pzp2 (PZP alpha-2-macroglobulin like 2)
- Srl (sarcalumenin)
- Vcl (vinculin)

Term: left atrium
The left atrium receives oxygenated blood back from the lungs and pumps it down into the left ventricle for relatively high-pressure delivery to the body.
Identifier: BTO:0001702
Parent terms: part of atrium
